box C/D sno(s)RNA binding
Bos taurus, Gene Ontology annotations

Binding to a box C/D small nucleolar RNA.

Identifier: GO:0034512
Parent terms: is a snoRNA binding
Aspect: molecular function
Evidence codes: IEA electronic annotation

Genes annotated directly (1):
- SNU13 (small nuclear ribonucleoprotein 13): enables, IEA
